Organism: Escherichia coli K-12
Source: Gene Ontology annotations
Aspect: molecular function
Evidence codes: IBA biological aspect of ancestor

Genes annotated directly (1):
- pfkA (6-phosphofructokinase 1): enables, IBA

GO term: fructose-6-phosphate binding
Binding to fructose 6-phosphate.
Identifier: GO:0070095
Synonyms: fructose 6-phosphate binding
Parent terms: is a anion binding; is a carbohydrate derivative binding
